Organism: Homo sapiens
Source: KEA3, The Kinase Library library
Content: substrates predicted from peptide-array kinase motifs

Predicted substrates (826):
ABLIM3, ACIN1, ACTL8, ADAM22, ADCY5, ADRB1, AEBP2, AFAP1L1, AFDN, AFF2, AFF4, AGAP2, AGAP3, AKAP12, AKAP5, AKAP9, AKNA, ALKBH5, ALOX5, ALPK3, ANKRD26, ANKRD33B, ANKS1A, ANO6, APTX,
ARGLU1, ARHGAP11A, ARHGAP20, ARHGAP21, ARHGAP35, ARHGAP39, ARHGAP45, ARHGAP9, ARHGEF26, ARHGEF5, ARID3A, ARID4A, ASAP3, ASH1L, ATAD2, ATF7, ATF7-NPFF, ATF7IP, ATG16L2, ATL2, ATOSB, ATP1A1, ATR, ATRX, ATXN1,
ATXN7, ATXN7L2, AURKB, AURKC, BACH2, BAD, BAG6, BAHD1, BAZ1A, BCOR, BDP1, BEGAIN, BICDL2, BLVRA, BMAL1, BMI1, BMP2K, BOD1L1, BRAF, BRCA1, BRD1, BRD2, BRWD3, BSN, BTK,
CAAP1, CABLES1, CABLES2, CAMK2A, CAMSAP2, CARMIL1, CASKIN2, CASP9, CASR, CBARP, CBX4, CCDC120, CCDC86, CCNF, CCNY, CCNYL1, CCPG1, CCS, CD74, CDC25A, CDC25B, CDC42BPA, CDCA2, CDCA7, CDCA8,
CDK11B, CDK12, CDK13, CDK14, CDK16, CDK17, CDKN1A, CDKN1C, CDR2L, CENPA, CENPO, CEP128, CEP170B, CFTR, CGNL1, CHD1, CHD3, CHD4, CHERP, CHKB, CIC, CLASP1, CLCN2, CLIC6, CLK1,
CLK2, CLK3, CLK4, CNOT12, COL16A1, COMMD3-BMI1, CRACD, CREBZF, CRYBG1, CRYBG3, CTDP1, CTDSPL2, CTNNB1, CTNND1, CTR9, CWC22, CYTH2, DAAM2, DAPK3, DCAF10, DCUN1D5, DDRGK1, DDX10, DDX3X, DDX54,
DENND1B, DENND4A, DENND6A, DEPDC5, DGAT1, DGKZ, DISP2, DLC1, DLG5, DMAP1, DMXL1, DMXL2, DNTTIP1, DOCK1, DONSON, DOT1L, DR1, DRD2, DRD3, DSN1, DSP, DTL, DUOX1, DUSP11, DUSP7,
DUSP9, DVL2, EBAG9, EDC3, EEIG1, EFNB2, EHBP1L1, EI24, EIF2AK3, EIF4B, EIF4ENIF1, ELF3, EMSY, EOMES, EP300, EP400, EPB41L4A, EPRS1, ERBB2, ERMP1, ERRFI1, ESR1, ESR2, EVI5, EYA1,
EZH2, FAM13A, FAM47A, FBXO41, FBXW7, FCHO1, FHIP1B, FHOD1, FHOD3, FILIP1, FIP1L1, FKBP15, FLII, FLNA, FNIP1, FOXG1, FOXO3, FOXP4, FRMD4B, FRS2, FTSJ3, GAB2, GAB3, GALNT5, GANAB,
GARRE1, GAS2L1, GAS7, GATA1, GATA2, GATA3, GEM, GMFB, GOLGA3, GOLGA5, GOLGA8H, GOLGA8J, GOLGA8K, GOLGA8M, GOLGA8T, GON4L, GPATCH2, GPATCH8, GPBP1, GPBP1L1, GPR15, GPR161, GRAMD1B, GRIN1, GRK7,
GRM7, GRWD1, GTF2F1, GTF3C1, GTSE1, GUCA1B, H2BC10, H2BC11, H2BC12, H2BC12L, H2BC13, H2BC14, H2BC15, H2BC18, H2BC21, H2BC26, H2BC3, H2BC4, H2BC5, H2BC6, H2BC7, H2BC8, H2BC9, HBP1, HCN4,
HDGFL2, HEATR3, HECW2, HELLS, HERC2, HEXD, HEXIM1, HIRA, HLA-A, HLCS, HMGN1, HMGXB4, HNRNPU, HSD17B11, HSP90AB1, HTATSF1, HUWE1, IBTK, IER2, IFI16, IL1A, IL2RA, ILDR1, ILF3, INAVA,
INCENP, INF2, ING5, INTS3, IRAG1, IRAG2, IRF2BP1, IRF2BP2, IRF2BPL, IRS1, IRS2, IRS4, ITGA6, ITGB1BP1, ITPKB, IWS1, JADE2, JADE3, JMJD6, JMY, KANK1, KAT5, KAT6A, KAZN, KCNH2,
KCNJ16, KCNK3, KCNK5, KCNK9, KCNMB4, KCNN2, KCNN4, KCTD15, KCTD8, KDM3A, KDM3B, KIAA1671, KIF14, KIF1C, KIF23, KIF27, KIF2A, KIF2C, KIF3A, KIF4A, KIFAP3, KLC2, KLHDC7B, KMT2A, KMT2B,
KMT2D, KNL1, KNOP1, KRAS, KRI1, KRTCAP3, KSR2, LAG3, LARP1, LARP1B, LARP4B, LARP7, LDB1, LEMD2, LIMCH1, LIMK1, LIMK2, LIN9, LIPE, LLGL2, LMO7, LRCH3, LRPAP1, LRRFIP1, LRRFIP2,
LTF, LURAP1, LYAR, LYL1, LYST, MAGEA1, MAP3K1, MAP3K11, MAP3K2, MAP3K5, MAPKAP1, MARCKS, MARCKSL1, MARK1, MARK2, MARK4, MATR3, MCM9, MCOLN1, MCOLN2, MCTP2, MDH1, MDM2, MED14, MEPCE,
METAP2, MEX3D, MICAL3, MICALL1, MIDEAS, MIER1, MISP3, MKI67, MLLT3, MLPH, MLXIPL, MN1, MORC3, MPIG6B, MSANTD4, MSL2, MSN, MTF2, MTMR14, MTSS2, MTUS1, MVD, MYBBP1A, MYCBP2, MYH15,
MYO10, MYO1E, MYO1F, MYO3A, MYO5A, MYO5B, MYO9A, MYO9B, NCBP1, NCF1, NCOA1, NCOA6, NCOR2, NEBL, NELFA, NEO1, NES, NET1, NFATC1, NFATC2, NFATC4, NFKB2, NGEF, NKRF, NLGN2,
NOLC1, NOP2, NOP56, NOS3, NSD2, NT5C, NUDT9, NUFIP2, OBSCN, ORAI1, ORC3, OSBPL11, OSBPL5, OXR1, P2RY2, P3H3, P4HA1, PABIR1, PABIR2, PAK3, PAK6, PALB2, PANK2, PARD3, PARP10,
PBRM1, PCF11, PCGF2, PCIF1, PCNX1, PDCD11, PDCD4, PDE3A, PDE3B, PDS5B, PELI1, PFAS, PFKFB2, PFKP, PHB2, PHC2, PHC3, PHETA1, PHF14, PHF2, PHF20, PHF3, PHF8, PHLDB1, PHLDB2,
PHRF1, PIANP, PIGB, PIGX, PIK3AP1, PIK3C2B, PIMREG, PIP5K1B, PIP5K1C, PITPNC1, PKD1, PKD2, PLCB3, PLCG2, PLEC, PLEKHA3, PLEKHA6, PLEKHG2, PLEKHO1, PLIN5, PLK1, PLK3, PLPP7, PLXDC2, PLXNB1,
PML, PNN, POLR1E, POLR1F, POLR3C, POM121, POM121C, POU2F1, POU2F3, POU3F2, POU5F1, PPARGC1A, PPDPF, PPHLN1, PPIP5K2, PPM1H, PPP1R10, PPP1R11, PPP1R12A, PPP1R12B, PPP1R12C, PPP1R18, PPP1R1A, PPP1R1B, PPP1R1C,
PPP1R3G, PPP1R8, PPP2R5D, PREP, PREX1, PRICKLE3, PRKAB1, PRKAG2, PRKAR2A, PRKAR2B, PRKD1, PRKD2, PRKD3, PRKDC, PRM2, PROM2, PRPF38B, PRPF40A, PRR36, PRRC2B, PRRC2C, PRRT3, PSEN1, PSMC6, PTPN12,
PXN, PYGB, PYGL, PYGM, PYGO2, RAB25, RAB3GAP1, RABEP1, RACGAP1, RALA, RAP1B, RAP1GAP2, RAPGEF2, RAPGEF6, RARA, RARG, RASAL2, RASAL3, RASGRF1, RASGRF2, RASGRP2, RASSF1, RBM15B, RBM17, RBM34,
RBM5, RBM8A, RCSD1, RECQL4, REM2, REPS1, RFX5, RFX7, RGCC, RGS18, RGS3, RHBDF1, RHBDF2, RHOA, RIF1, RIPK1, RIPOR2, RIPOR3, RND3, RNF111, RNF157, RNF19A, RNF208, RNF217, RPL13,
RPL15, RPL34, RPS6, RPS6KA2, RPS6KA4, RRAD, RREB1, RSBN1, RSF1, RTN4, RUVBL2, RWDD2B, RYR1, RYR2, S1PR1, SACK1G, SALL3, SAP30, SAP30L, SAPCD2, SART1, SASH1, SBNO1, SBSPON, SCAF1,
SCAF11, SCAP, SECISBP2L, SELENON, SENP2, SENP7, SEPTIN1, SETD1A, SETD2, SETX, SF1, SGO2, SH2D3A, SH2D5, SHE, SHTN1, SIK2, SIPA1L1, SIPA1L2, SKA3, SKI, SKP2, SLA2, SLBP, SLC18B1,
SLC41A3, SLC4A1, SLC4A4, SLC66A2, SLC6A15, SLC8B1, SLC9A1, SLC9A3, SLF2, SLX9, SMARCA4, SMARCAD1, SMARCC1, SMARCC2, SMCHD1, SNURF, SON, SORBS2, SOS1, SOX9, SP100, SPECC1L, SPEG, SPN, SQSTM1,
SRRM1, SRRM2, SRSF10, SRSF12, SRSF2, SRSF3, SRSF4, SSTR5, STAR, STARD13, STARD8, STK11, STK11IP, STRADA, STX5, STYXL2, SUN1, SUN2, SUPT16H, SUPT6H, SYDE1, SYTL1, TACSTD2, TAF15, TASOR,
TATDN2, TBC1D1, TBC1D2, TBC1D30, TBC1D4, TBX18, TBX21, TCF20, TCOF1, TERT, TESK2, TGFB1I1, THEMIS2, THOC2, THOC5, TJP2, TJP3, TMEM100, TMEM169, TMEM217, TNFRSF11A, TNFRSF19, TNNI3, TNS1, TNS3,
TOP2A, TOP2B, TOR4A, TP53BP1, TP53RK, TPH1, TPSAB1, TPSB2, TRA2A, TRA2B, TRIM17, TRIM2, TRIM3, TRIM33, TRPS1, TSPYL2, TTC39A, TTC39B, TTF1, TTK, TTN, TULP4, TUT7, TWIST1, UBA1,
UBE2O, UBR5, UCK2, UCKL1, UNKL, URB1, URI1, USP13, USP20, USP34, USP35, USP37, UVRAG, VANGL1, VASP, WDR4, WDR43, WDR81, WNK1, WNK4, WRNIP1, WWC3, XIAP, XPC, XRN2,
YJU2B, ZBTB11, ZBTB44, ZC3H11A, ZC3H11B, ZC3H13, ZC3H18, ZCCHC17, ZFC3H1, ZFHX3, ZFP91, ZFR, ZMYM4, ZNF106, ZNF212, ZNF318, ZNF337, ZNF507, ZNF512B, ZNF518A, ZNF561, ZNF562, ZNF609, ZNF687, ZNF839,
ZRANB2

Kinase: P70S6KB (ribosomal protein S6 kinase B2)
